microRNA set: NONHSAG043149
Species: Homo sapiens
Database: miEAA, NPInter mature

microRNAs (71):
- hsa-miR-300
- hsa-miR-520a-5p
- hsa-miR-302a-3p
- hsa-miR-132-3p
- hsa-miR-130a-3p
- hsa-miR-302e
- hsa-miR-204-3p
- hsa-miR-320b
- hsa-miR-20b-3p
- hsa-miR-520e-3p
- hsa-miR-25-3p
- hsa-miR-208a-3p
- hsa-miR-520b-3p
- hsa-miR-4429
- hsa-miR-301b-3p
- hsa-miR-1251-5p
- hsa-miR-590-3p
- hsa-miR-320d
- hsa-miR-139-3p
- hsa-miR-188-3p
- hsa-miR-5195-3p
- hsa-miR-5688
- hsa-miR-129-2-3p
- hsa-miR-3666
- hsa-miR-372-3p
- hsa-miR-320c
- hsa-miR-208b-3p
- hsa-miR-543
- hsa-miR-19b-1-5p
- hsa-miR-92a-1-5p
- hsa-miR-495-3p
- hsa-miR-145-3p
- hsa-miR-301a-3p
- hsa-miR-367-3p
- hsa-miR-6866-3p
- hsa-miR-381-3p
- hsa-miR-652-3p
- hsa-miR-340-5p
- hsa-miR-30e-3p
- hsa-miR-106b-3p
- hsa-miR-199b-5p
- hsa-miR-129-5p
- hsa-miR-299-3p
- hsa-miR-499a-3p
- hsa-miR-130b-3p
- hsa-miR-214-5p
- hsa-miR-140-3p
- hsa-miR-199a-5p
- hsa-miR-493-5p
- hsa-miR-205-5p
- hsa-miR-4295
- hsa-miR-520c-3p
- hsa-miR-520d-5p
- hsa-miR-92b-3p
- hsa-miR-526b-3p
- hsa-miR-329-3p
- hsa-miR-373-3p
- hsa-miR-30d-3p
- hsa-miR-106a-3p
- hsa-miR-30b-3p
- hsa-miR-302b-3p
- hsa-miR-519d-3p
- hsa-miR-211-3p
- hsa-miR-93-3p
- hsa-miR-302d-3p
- hsa-miR-490-3p
- hsa-miR-363-5p
- hsa-miR-371a-3p
- hsa-miR-221-3p
- hsa-miR-454-3p
- hsa-miR-362-5p
